Organism: Drosophila melanogaster
Source: TFLink, small- and large-scale evidence

Targets (1):
- CG31211 (uncharacterized protein)

Transcription factor: dwg (deformed wings)
